Term: Ewing sarcoma
Species: Homo sapiens
Database: DISEASES (Jensen lab), experiments channel; confidence from 1 to 5
Description: A connective tissue cancer that has material basis in neural crest cells derives from undeveloped, undifferentiated neuroectoderm.
Identifier: DOID:3369
Synonyms: ES; Ewing's family localized tumor; Ewing's Sarcoma; Ewing's sarcoma/peripheral primitive neuroectodermal tumor; Ewing's Tumor; Ewings sarcoma
Parent terms: is a sarcoma; is a connective tissue cancer

Genes annotated directly (1):
- NKX2-2 (NK2 homeobox 2): confidence 2, TIGA

Genes annotated directly: confidence 1, TIGA (11):
SRP14, TARDBP, ADO, BMF, EXOSC10, CIROZ, MASP2, SRM, EIF2AK4, KIZ, EGR2
